response to glucose
Sus scrofa, Gene Ontology annotations

Any process that results in a change in state or activity of a cell or an organism (in terms of movement, secretion, enzyme production, gene expression, etc.) as a result of a glucose stimulus.

Identifier: GO:0009749
Synonyms: response to glucose stimulus
Parent terms: is a response to hexose
Child terms with annotated genes: cellular response to glucose stimulus (24)
Aspect: biological process
Evidence codes: IBA biological aspect of ancestor; IEA electronic annotation; ISS sequence or structural similarity

Genes annotated directly (3):
- LPL (lipoprotein lipase): involved in, ISS
- MAFA (MAF bZIP transcription factor A): involved in, IBA; IEA
- SLC30A8 (solute carrier family 30 member 8): involved in, IBA; IEA

Genes annotated directly: involved in, IEA (9):
- IRS2 (insulin receptor substrate 2)
- GIP (gastric inhibitory polypeptide)
- THBS1 (thrombospondin 1)
- HNF4A (hepatocyte nuclear factor 4 alpha)
- GPLD1 (glycosylphosphatidylinositol specific phospholipase D1)
- SELENOS (selenoprotein S)
- GUCA2B (guanylate cyclase activator 2B)
- NEUROD1 (neuronal differentiation 1)
- EGR1 (early growth response 1)

Further genes annotated to more specific terms (24):
PRKAA1, USF2, PRKAA2, PTPRN, SLC12A7, USF1, FSHR, GPER1, RAB11FIP2, RACK1, ERN1, MLXIPL, RPTOR, MIR320, AGER, PCK1, CYP7A1, SOX4, KCNB1, KAT5, OGT, FSHB, PTPRN2, UCP2
